PMC6331474-Data Sheet 2.xlsx-G Th17 ESR1 Net-Gene Symbol ESR1
Homo sapiens, Enrichr library Rummagene transcription factors

Study: PMC6331474
Set type: gene sets mined from supplementary tables of open-access papers
Resource: https://rummagene.com/

Genes (45):
- ARID1A (AT-rich interaction domain 1A)
- ATF5 (activating transcription factor 5)
- BATF (basic leucine zipper ATF-like transcription factor)
- BAZ2A (bromodomain adjacent to zinc finger domain 2A)
- BMAL1 (basic helix-loop-helix ARNT like 1)
- CIC (capicua transcriptional repressor)
- E2F4 (E2F transcription factor 4)
- ELF4 (E74 like ETS transcription factor 4)
- ELK3 (ETS transcription factor ELK3)
- ERF (ETS2 repressor factor)
- FLI1 (Fli-1 proto-oncogene, ETS transcription factor)
- FOSB (FosB proto-oncogene, AP-1 transcription factor subunit)
- FOSL2 (FOS like 2, AP-1 transcription factor subunit)
- HIVEP2 (HIVEP zinc finger 2)
- HSF4 (heat shock transcription factor 4)
- IRF3 (interferon regulatory factor 3)
- JUNB (JunB proto-oncogene, AP-1 transcription factor subunit)
- KDM5B (lysine demethylase 5B)
- MAF (MAF bZIP transcription factor)
- MEF2D (myocyte enhancer factor 2D)
- MYNN (myoneurin)
- NFKB1 (nuclear factor kappa B subunit 1)
- NR4A1 (nuclear receptor subfamily 4 group A member 1)
- NR4A2 (nuclear receptor subfamily 4 group A member 2)
- NR4A3 (nuclear receptor subfamily 4 group A member 3)
- PBX4 (PBX homeobox 4)
- PLAGL2 (PLAG1 like zinc finger 2)
- POU2F2 (POU class 2 homeobox 2)
- RARA (retinoic acid receptor alpha)
- REL (REL proto-oncogene, NF-kB subunit)
- RERE (arginine-glutamic acid dipeptide repeats)
- RORC (RAR related orphan receptor C)
- SMARCC2 (SWI/SNF related BAF chromatin remodeling complex subunit C2)
- STAT1 (signal transducer and activator of transcription 1)
- STAT5A (signal transducer and activator of transcription 5A)
- STAT5B (signal transducer and activator of transcription 5B)
- TEF (TEF transcription factor, PAR bZIP family member)
- TGIF2 (TGFB induced factor homeobox 2)
- ZBED4 (zinc finger BED-type containing 4)
- ZNF267 (zinc finger protein 267)
- ZNF384 (zinc finger protein 384)
- ZNF48 (zinc finger protein 48)
- ZNF526 (zinc finger protein 526)
- ZNF574 (zinc finger protein 574)
- ZNF623 (zinc finger protein 623)
